# keratosis

Organism: Danio rerio
Source: Alliance of Genome Resources disease annotations
Evidence codes: IEA electronic annotation

A skin disease characterized_by growth of keratin on the skin or mucous membranes.

Associated genes (17):
- krt97 (keratin 97): marker via orthology, IEA based on Krt14 (Rno)
- cat (catalase): implicated via orthology, IEA based on CAT (Hsa)
- gstm.1 (glutathione S-transferase mu, tandem duplicate 1): implicated via orthology, IEA based on GSTM1 (Hsa)
- cyt1 (type I cytokeratin, enveloping layer): marker via orthology, IEA based on Krt14 (Rno)
- smarcad1a (SNF2 related chromatin remodeling ATPase with DExD box 1a): implicated via orthology, IEA based on SMARCAD1 (Hsa)
- cyt1l (type I cytokeratin, enveloping layer, like): marker via orthology, IEA based on Krt14 (Rno)
- krt17 (keratin 17): marker via orthology, IEA based on Krt14 (Rno)
- krt15 (keratin 15): marker via orthology, IEA based on Krt14 (Rno)
- epx (eosinophil peroxidase): implicated via orthology, IEA based on MPO (Hsa)
- ctsba (cathepsin Ba): implicated via orthology, IEA based on CTSB (Hsa)
- mpx (myeloid-specific peroxidase): implicated via orthology, IEA based on MPO (Hsa)
- gstm.2 (glutathione S-transferase mu tandem duplicate 2): implicated via orthology, IEA based on GSTM1 (Hsa)
- krt91 (keratin 91): marker via orthology, IEA based on Krt14 (Rno)
- smarcad1b (SNF2 related chromatin remodeling ATPase with DExD box 1b): implicated via orthology, IEA based on SMARCAD1 (Hsa)
- ctsbb (cathepsin Bb): implicated via orthology, IEA based on CTSB (Hsa)
- krt96 (keratin 96): marker via orthology, IEA based on Krt14 (Rno)
- krt92 (keratin 92): marker via orthology, IEA based on Krt14 (Rno)

Further genes annotated to more specific terms (126):
- aagab (alpha and gamma adaptin binding protein)
- abca12 (ATP binding cassette subfamily A member 12)
- abch1 (ATP-binding cassette, sub-family H, member 1)
- abhd4 (abhydrolase domain containing 4, N-acyl phospholipase B)
- acsl3a (acyl-CoA synthetase long chain family member 3a)
- acsl3b (acyl-CoA synthetase long chain family member 3b)
- acsl4a (acyl-CoA synthetase long chain family member 4a)
- aldh3a1 (aldehyde dehydrogenase 3 family, member A1)
- aldh3a2a (aldehyde dehydrogenase 3 family, member A2a)
- aldh3a2b (aldehyde dehydrogenase 3 family, member A2b)
- aldh3b1 (aldehyde dehydrogenase 3 family, member B1)
- aldh3b4 (aldehyde dehydrogenase 3 family, member B4)
- anxa1a (annexin A1a)
- anxa1b (annexin A1b)
- anxa1c (annexin A1c)
- anxa1d (annexin A1d)
- ap1s1 (adaptor related protein complex 1 subunit sigma 1)
- atp2a2a (ATPase sarcoplasmic/endoplasmic reticulum Ca2+ transporting 2a)
- atp2a2b (ATPase sarcoplasmic/endoplasmic reticulum Ca2+ transporting 2b)
- cast (calpastatin)
- cdkn1a (cyclin dependent kinase inhibitor 1A)
- cers3a (ceramide synthase 3a)
- cers3b (ceramide synthase 3b)
- ctsc (cathepsin C)
- cyp26a1 (cytochrome P450 family 26 subfamily A member 1)
- cyp4f3 (cytochrome P450 family 4 subfamily F member 3)
- dsg2.1 (desmoglein 2, tandem duplicate 1)
- dsg2l (desmoglein 2 like)
- dspa (desmoplakin a)
- dspb (desmoplakin b)
- elovl1a (ELOVL fatty acid elongase 1a)
- elovl1b (ELOVL fatty acid elongase 1b)
- ercc2 (ERCC excision repair 2, TFIIH core complex helicase subunit)
- fdps (farnesyl diphosphate synthase (farnesyl pyrophosphate synthetase, dimethylallyltranstransferase, geranyltranstransferase))
- fgf2 (fibroblast growth factor 2)
- foxp3a (forkhead box P3a)
- foxp3b (forkhead box P3b)
- gba1 (glucosylceramidase beta 1)
- gja1a (gap junction protein alpha 1a)
- gja1b (gap junction protein alpha 1b)
- gjb10 (gap junction protein beta 10)
- gjb3 (gap junction protein beta 3)
- gjb8 (gap junction protein beta 8)
- gjb9b (gap junction protein beta 9b)
- gnpnat1 (glucosamine-phosphate N-acetyltransferase 1)
- hgfa (hepatocyte growth factor a)
- hgfb (hepatocyte growth factor b)
- hif1aa (hypoxia inducible factor 1 subunit alpha a)
- hif1ab (hypoxia inducible factor 1 subunit alpha b)
- icam3 (intercellular adhesion molecule 3)
- igfbp3 (insulin like growth factor binding protein 3)
- il1b (interleukin 1, beta)
- il6 (interleukin 6 (interferon, beta 2))
- jupa (junction plakoglobin a)
- jupb (junction plakoglobin b)
- kank2 (KN motif and ankyrin repeat domains 2)
- kdsr (3-ketodihydrosphingosine reductase)
- knstrn (kinetochore localized astrin (SPAG5) binding protein)
- krt18a.2 (keratin 18a, tandem duplicate 2)
- krt5 (keratin 5)
- krt8 (keratin 8)
- lbr (lamin B receptor)
- lmnl3 (lamin L3)
- lrp1aa (low density lipoprotein receptor-related protein 1Aa)
- lrp1ab (low density lipoprotein receptor-related protein 1Ab)
- ltv1 (LTV1 ribosome biogenesis factor)
- mbtps2 (membrane-bound transcription factor peptidase, site 2)
- mdm2 (MDM2 proto-oncogene)
- mmp2 (matrix metallopeptidase 2)
- mmp9 (matrix metallopeptidase 9)
- mvda (mevalonate (diphospho) decarboxylase a)
- mvdb (mevalonate (diphospho) decarboxylase b)
- mvk (mevalonate kinase)
- nipal4 (NIPA like domain containing 4)
- nsdhl (NAD(P) dependent 3-beta-hydroxysteroid dehydrogenase NSDHL)
- oca2 (oculocutaneous albinism II)
- orai1a (ORAI calcium release-activated calcium modulator 1a)
- orai1b (ORAI calcium release-activated calcium modulator 1b)
- perp (p53 apoptosis effector related to pmp22)
- phgdh (phosphoglycerate dehydrogenase)
- piga (phosphatidylinositol glycan anchor biosynthesis, class A)
- pigl (phosphatidylinositol glycan anchor biosynthesis, class L)
- pik3ca (phosphatidylinositol-4,5-bisphosphate 3-kinase, catalytic subunit alpha)
- pmvk (phosphomevalonate kinase)
- pnpla1 (patatin-like phospholipase domain containing 1)
- pnpla3 (patatin-like phospholipase domain containing 3)
- prss60.1 (serine protease 60.1)
- rela (RELA proto-oncogene, NF-kB subunit a)
- si:dkey-17e16.9 (si:dkey-17e16.9)
- slc17a9a (solute carrier family 17 member 9a)
- slc17a9b (solute carrier family 17 member 9b)
- slc27a4 (solute carrier family 27 member 4)
- snap29 (synaptosome associated protein 29)
- st14a (ST14 transmembrane serine protease matriptase a)
- st14b (ST14 transmembrane serine protease matriptase b)
- stat4 (signal transducer and activator of transcription 4)
- stim1a (stromal interaction molecule 1a)
- stim1b (stromal interaction molecule 1b)
- sts (steroid sulfatase (microsomal), isozyme S)
- sult2st1 (sulfotransferase family 2, cytosolic sulfotransferase 1)
- sult2st2 (sulfotransferase family 2, cytosolic sulfotransferase 2)
- sult2st3 (sulfotransferase family 2, cytosolic sulfotransferase 3)
- tgfb1a (transforming growth factor, beta 1a)
- tgfb1b (transforming growth factor, beta 1b)
- tgm1 (transglutaminase 1, K polypeptide)
- tgm1l2 (transglutaminase 1 like 2)
- tgm1l3 (transglutaminase 1 like 3)
- tgm1l4 (transglutaminase 1 like 4)
- tgm1l5 (transglutaminase 1 like 5)
- tgm1l6 (transglutaminase 1-like 6)
- tlr2 (toll-like receptor 2)
- tlr4ba (toll-like receptor 4b, duplicate a)
- tnfa (tumor necrosis factor a (TNF superfamily, member 2))
- tnfb (tumor necrosis factor b (TNF superfamily, member 2))
- tp53 (tumor protein p53)
- trpm4a (transient receptor potential cation channel, subfamily M, member 4a)
- trpm4b.1 (transient receptor potential cation channel, subfamily M, member 4b, tandem duplicate 1)
- trpm4b.2 (transient receptor potential cation channel, subfamily M, member 4b, transient receptor potential cation channel, subfamily M, member 4b, tandem duplicate 2)
- tuft1a (tuftelin 1a)
- tuft1b (tuftelin 1b)
- vegfaa (vascular endothelial growth factor Aa)
- vegfab (vascular endothelial growth factor Ab)
- wnt10a (wingless-type MMTV integration site family, member 10a)
- zgc:136930 (zgc:136930)
- zgc:152891 (zgc:152891)
- zgc:158846 (zgc:158846)

Identifier: DOID:161
Synonyms: Keratoderma Blennorrhagicum; Keratoma; Keratomas; Keratoses; Keratosis Blennorrhagica
Parent terms: is a skin disease
Child terms with annotated genes: erythrokeratodermia variabilis (12); acrokeratosis verruciformis (2); PLACK syndrome (1); ichthyosis (62); keratosis follicularis (8); palmoplantar keratosis (31); porokeratosis (7); seborrheic keratosis (5); cholesteatoma (20); actinic keratosis (5)
